Organism: Gallus gallus
Source: Gene Ontology annotations
Aspect: biological process
Evidence codes: IBA biological aspect of ancestor

Genes annotated directly (1):
- EXOSC8 (exosome component 8): involved in, IBA

GO term: U5 snRNA 3'-end processing
Any process involved in forming the mature 3' end of a U5 snRNA molecule.
Identifier: GO:0034476
Synonyms: U5 snRNA 3' end processing
Parent terms: is a snRNA 3'-end processing
